GO term: digestive tract mesoderm development
Species: Rattus norvegicus
Database: Gene Ontology annotations
Description: The process whose specific outcome is the progression of the digestive tract mesoderm over time, from its formation to the mature structure. The digestive tract mesoderm is portion of the middle layer of the three primary germ layers of the embryo which will go on to form part of the digestive tract of the organism.
Identifier: GO:0007502
Parent terms: is a tissue development; is a animal gross anatomical part developmental process; part of mesoderm development; part of digestive tract development
Aspect: biological process
Evidence codes: IDA direct assay

Genes annotated directly (1):
- Shh (sonic hedgehog signaling molecule): involved in, IDA PMID:9368764
